GO term: L-glutamate dehydrogenase (NAD+) activity
Species: Xenopus tropicalis
Database: Gene Ontology annotations
Description: Catalysis of the reaction: L-glutamate + NAD+ + H2O = 2-oxoglutarate + NH4+ + NADH + H+.
Identifier: GO:0004352
Parent terms: is a L-glutamate dehydrogenase [NAD(P)+] activity
Aspect: molecular function
Evidence codes: IBA biological aspect of ancestor

Genes annotated directly (1):
- glud1 (glutamate dehydrogenase 1): enables, IBA
